Organism: Homo sapiens
Source: DSigDB
Evidence: text mining of abstracts

Genes named with it (5):
- CEBPZ (CCAAT enhancer binding protein zeta): PMID 23965902, 20359580, 23568456, 24468313, 22789917
- DHFR (dihydrofolate reductase): PMID 22534814, 24566705, 21154123, 21179031, 23881211, 21726160
- PRMT1 (protein arginine methyltransferase 1): PMID 24249723, 23881211, 24396145, 22921318, 22921318
- SLC19A1 (solute carrier family 19 member 1): PMID 22076116, 23032692, 24249723, 21179031, 20501616, 23965902
- TNFRSF8 (TNF receptor superfamily member 8): PMID 22362328, 20669794, 20669794, 24468313, 22789917

Compound: Pralatrexate
